# export from the mitochondrion

Organism: Gallus gallus
Source: Gene Ontology annotations
Aspect: biological process
Evidence codes: IEA electronic annotation

The directed movement of substances from the mitochondrion to the cytosol.

Genes annotated directly (1):
- ABCB10 (ATP binding cassette subfamily B member 10): involved in, IEA

Identifier: GO:0170037
Parent terms: is a mitochondrial transmembrane transport
